Organism: Caenorhabditis elegans
Source: Alliance of Genome Resources disease annotations
Evidence codes: IEA electronic annotation

Associated genes (1):
- abt-2 (ABC transporter domain-containing protein): implicated via orthology, IEA based on ABCA4 (Hsa)

Disease: Stargardt disease 1
A stargardt disease that is characterized by juvenile-onset macular dystrophy with rapid central visual impairment, progressive bilateral atrophy of the foveal retinal pigment epithelium, and the frequent appearance of yellowish flecks, defined as lipofuscin deposits, around the macula and/or in the central and near-peripheral areas of the retina and has material basis in homozygous or compound heterozygous mutation in the ABCA4 gene on chromosome 1p22.
Identifier: DOID:0061241
Synonyms: Macular dystrophy with flecks type 1; SEVERE EARLY-CHILDHOOD-ONSET RETINAL DYSTROPHY; Stargardt disease, recessive; STGD1
Parent terms: is a autosomal recessive disease; is a Stargardt disease; is a Retinal Dystrophy, Early Onset Severe
